Organism: Homo sapiens
Source: Human Protein Atlas

Genes (3):
- RRM2B (ribonucleotide reductase regulatory TP53 inducible subunit M2B)
- RRM1 (ribonucleotide reductase catalytic subunit M1)
- RRM2 (ribonucleotide reductase regulatory subunit M2)

Gene class: Deoxyribonucleotide synthesis
